IgA glomerulonephritis
Rattus norvegicus, Rat Genome Database disease ontology annotations

A glomerulonephritis characterized by build up of IgA antibody in the glomerulus.

Identifier: DOID:2986
Synonyms: Berger's disease; Berger's IgA or IgG nephropathy; Berger disease; Bergers Disease; focal glomerulonephritis; Glomerulonephritides, IGA
Parent terms: is a glomerulonephritis; is a autoimmune disease
Evidence codes: IDA direct assay; IEP expression pattern; ISO sequence orthology; ISS sequence or structural similarity

Genes annotated directly (82):
- Ace (angiotensin I converting enzyme): ISO from GAD PMID:15118671; ISO from CTD PMID:7593601 | disease progression, ISO PMID:12220450
- Acsm3 (acyl-CoA synthetase medium-chain family member 3): disease progression, ISO PMID:12484505
- Adam10 (ADAM metallopeptidase domain 10): ISO from CTD PMID:32715474
- Add1 (adducin 1): disease progression, ISO PMID:19838659
- Add2 (adducin 2): disease progression, ISO PMID:19838659
- Agt (angiotensinogen): ISO from CTD PMID:9259580
- Agtr1a (angiotensin II receptor, type 1a): ISO PMID:15930094
- Agtr2 (angiotensin II receptor, type 2): ISO PMID:15930094 | disease progression, ISO PMID:19194560
- Aurkb (aurora kinase B): ISO from CTD PMID:25133636
- C1qa (complement C1q A chain): ISO from CTD PMID:25133636
- C1qb (complement C1q B chain): ISO from CTD PMID:25133636
- C2 (complement C2): ISO from CTD PMID:25133636
- C3 (complement C3): ISO PMID:11287758
- Card9 (caspase recruitment domain family, member 9): ISO from CTD PMID:25305756
- Ccl2 (C-C motif chemokine ligand 2): IEP PMID:18433541
- Ccl20 (C-C motif chemokine ligand 20): disease progression, ISO PMID:23192593
- Ccr6 (C-C motif chemokine receptor 6): disease progression, ISO PMID:23192593
- Cd14 (CD14 molecule): disease progression, ISO PMID:12566518
- Cd163 (CD163 molecule): ISO from CTD PMID:25133636
- Cd44 (CD44 molecule): ISO from CTD PMID:25133636
- Cfb (complement factor B): ISO PMID:3118258; ISO PMID:8567024 | disease progression, ISO PMID:17385664
- Cfhr1 (complement factor H-related 1): ISO from CTD PMID:21399633
- Chga (chromogranin A): ISO PMID:20113265
- Coro1c (coronin 1C): ISO from CTD PMID:25133636
- Cxcr2 (C-X-C motif chemokine receptor 2): ISO PMID:21214373
- Defa5 (defensin alpha 5): ISO from CTD PMID:22197929
- Fabp1 (fatty acid binding protein 1): ISO PMID:16118482
- Fas (Fas cell surface death receptor): treatment, IDA PMID:29844269
- Fcar (Fc alpha receptor): ISO PMID:21985370; ISO PMID:22451718
- Fcgr3a (Fc gamma receptor 3A): disease progression, ISO PMID:16221721
- Fn1 (fibronectin 1): ISO PMID:15925904
- Foxm1 (forkhead box M1): ISO from CTD PMID:25133636
- Gpr183 (G protein-coupled receptor 183): ISO from CTD PMID:25133636
- Havcr1 (hepatitis A virus cellular receptor 1): ISO PMID:21467131; ISO PMID:23135864
- Hpse (heparanase): ISO from CTD PMID:25133636
- Igf1r (insulin-like growth factor 1 receptor): ISO PMID:21047277
- Il18 (interleukin 18): ISO PMID:22518072
- Il1b (interleukin 1 beta): ISO PMID:19280228
- Il1rn (interleukin 1 receptor antagonist): ISO PMID:10079261; ISO PMID:10566895; ISO PMID:10916103; 3 more | susceptibility, ISO PMID:19280228
- Itgb1 (integrin subunit beta 1): ISO PMID:9355070
- Kif15 (kinesin family member 15): ISO from CTD PMID:25133636
- Lair1 (leukocyte-associated immunoglobulin-like receptor 1): ISO from CTD PMID:25133636
- Laptm5 (lysosomal protein transmembrane 5): ISO from CTD PMID:25133636
- Lcn2 (lipocalin 2): ISO PMID:21467131
- Lhfpl2 (LHFPL tetraspan subfamily member 2): ISO from CTD PMID:25133636
- Man2b1 (mannosidase, alpha, class 2B, member 1): ISO from CTD PMID:25133636
- Mertk (MER proto-oncogene, tyrosine kinase): ISO from CTD PMID:25133636
- Mir20a (microRNA 20a): disease progression, ISO PMID:29459010
- Mmp14 (matrix metallopeptidase 14): IEP PMID:9848780
- Ms4a6a (membrane spanning 4-domains A6A): ISO from CTD PMID:25133636
- Mtr (5-methyltetrahydrofolate-homocysteine methyltransferase): ISO PMID:21737517
- Muc20 (mucin 20, cell surface associated): disease progression, ISO PMID:16508246
- Myh9 (myosin, heavy chain 9): ISO from ClinVar
- Ngf (nerve growth factor): ISO PMID:21178826
- Notch2 (notch receptor 2): ISO from CTD PMID:32715474
- Otub1 (OTU deubiquitinase, ubiquitin aldehyde binding 1): ISO PMID:22279542
- Pde5a (phosphodiesterase 5A): ISO PMID:20563733
- Pla2g7 (phospholipase A2 group VII): disease progression, ISO PMID:12220450
- Plau (plasminogen activator, urokinase): ISO from CTD PMID:9002298
- Prc1 (protein regulator of cytokinesis 1): ISO from CTD PMID:25133636
- Ptgs1 (prostaglandin-endoperoxide synthase 1): ISO PMID:10959556
- RT1-Bb (RT1 class II, locus Bb): ISO from CTD PMID:25305756 | disease progression, ISO PMID:7638860
- Scgb1a1 (secretoglobin family 1A member 1): ISS from MouseDO | disease progression, ISO PMID:11967037
- Sele (selectin E): ISO PMID:11828340
- Sell (selectin L): ISO PMID:11828340; ISO PMID:17452405
- Serpinb7 (serpin family B member 7): ISO PMID:16796905 | disease progression, ISO PMID:18793525
- Shh (sonic hedgehog signaling molecule): ISO PMID:24744439
- Slc43a3 (solute carrier family 43, member 3): ISO from CTD PMID:25133636
- Spry2 (sprouty RTK signaling antagonist 2): ISO from CTD; ISO from ClinVar PMID:25741868 | susceptibility, ISO from OMIM
- St6galnac2 (ST6 N-acetylgalactosaminide alpha-2,6-sialyltransferase 2): ISO from CTD PMID:17480010
- Stat4 (signal transducer and activator of transcription 4): disease progression, ISO PMID:20045654
- Tgfb1 (transforming growth factor, beta 1): ISO from CTD PMID:11728950
- Timp1 (TIMP metallopeptidase inhibitor 1): ISO from CTD PMID:25133636
- Tlr1 (toll-like receptor 1): susceptibility, ISO PMID:21108742
- Tlr9 (toll-like receptor 9): ISO PMID:21621468 | severity, ISO PMID:18776126 | treatment, ISO PMID:21621468
- Tnf (tumor necrosis factor): treatment, ISO PMID:9844059
- Tnfrsf1a (TNF receptor superfamily member 1A): ISO PMID:16209246 | treatment, ISO PMID:9844059
- Tnfrsf1b (TNF receptor superfamily member 1B): ISO PMID:16209246 | treatment, ISO PMID:9844059
- Tnfsf13 (TNF superfamily member 13): ISO from CTD PMID:22197929
- Vav3 (vav guanine nucleotide exchange factor 3): ISO from CTD PMID:25305756
- Vsig4 (V-set and immunoglobulin domain containing 4): ISO from CTD PMID:25133636
- Zxdc (ZXD family zinc finger C): ISO from CTD PMID:38154557

Genes annotated directly: ISS from MouseDO (4):
B4galt1, Tnfsf13b, Tnfsf14, Was

Shown not to apply (3):
- Il1a (interleukin 1 alpha): no association, ISO PMID:21049406
- Il1b : no association, ISO PMID:21049406
- Stat4 : no association, ISO PMID:20479942
